Organism: Homo sapiens
Source: Gene Ontology annotations
Aspect: molecular function
Further genes annotated only to more specific terms: 313
Evidence codes: EXP inferred from experiment; IBA biological aspect of ancestor; IDA direct assay; IEA electronic annotation; IGI genetic interaction; IMP mutant phenotype; ISS sequence or structural similarity; NAS non-traceable author statement; TAS traceable author statement

Genes annotated directly (70):
- NCSTN (nicastrin): contributes to, IEA
- CARD8 (caspase recruitment domain family member 8): enables, IDA (has output CARD8; has output CARD8; part of protein autoprocessing) PMID:22087307; IDA (has output CARD8; has output CARD8) PMID:34019797
- CMA1 (chymase 1): enables, EXP PMID:12062105; EXP PMID:9256427
- ATG4B (autophagy related 4B cysteine peptidase): enables, IDA PMID:18387192
- NAPSA (napsin A aspartic peptidase): enables, IDA PMID:14766755; IEA
- PARL (presenilin associated rhomboid like): enables, IGI with UniProtKB:Q5XJY4 (has input PINK1) PMID:21138942; IMP (has input PINK1; occurs in mitochondrial inner membrane) PMID:21426348; IDA PMID:22354088; IEA
- ZMPSTE24 (zinc metallopeptidase STE24): enables, IDA (part of protein maturation; has input LMNA) PMID:33293369; IDA (part of protein maturation; has input LMNA; directly positively regulates structural constituent of nuclear lamina) PMID:33293369; IEA
- MMP8 (matrix metallopeptidase 8): enables, IMP (has input TNF; part of positive regulation of tumor necrosis factor production; occurs in microglial cell) PMID:25049354; IEA
- FURIN (furin, paired basic amino acid cleaving enzyme): enables, IDA (has input PCSK9; part of negative regulation of low-density lipoprotein particle receptor catabolic process) PMID:16912035; IDA (has input ADAM17) PMID:17010968; IMP PMID:20489134; IDA (has input UniProtKB:P04578; part of protein maturation) PMID:31091448; 2 more
- CORIN (corin, serine peptidase): enables, IMP PMID:20489134
- HTRA4 (HtrA serine peptidase 4): enables, IDA (has input ACTB) PMID:18387192
- ADAM10 (ADAM metallopeptidase domain 10): enables, IMP PMID:24990881; IMP PMID:28855301; IMP PMID:29430990; ISS; 1 more
- RHBDD1 (rhomboid domain containing 1): enables, IDA PMID:22624035
- ELANE (elastase, neutrophil expressed): enables, IDA PMID:12887060; IDA PMID:6980881
- FAP (fibroblast activation protein alpha): enables, IDA PMID:17317851
- ADAMTS5 (ADAM metallopeptidase with thrombospondin type 1 motif 5): enables, ISS; IEA
- MMP12 (matrix metallopeptidase 12): enables, TAS PMID:8226919
- MMP7 (matrix metallopeptidase 7): enables, IDA PMID:23845380
- NLRP1 (NLR family pyrin domain containing 1): enables, IDA (has output NLRP1; has output NLRP1; part of protein autoprocessing) PMID:33731929
- IMMP2L (inner mitochondrial membrane peptidase subunit 2): enables, IBA; IEA
- ACE2 (angiotensin converting enzyme 2): enables, IDA (has input AGT) PMID:15283675
- MME (membrane metalloendopeptidase): enables, IGI with UniProtKB:Q61391 (occurs in hippocampal formation; part of amyloid-beta clearance) PMID:14749444; IDA (has input APP; occurs in neuron; part of amyloid-beta clearance by cellular catabolic process; has input APP; occurs in neuron) PMID:15100223; IDA (has input AGT) PMID:15283675; IDA (has input TAC1; has input KNG1; has input AGT; has input AGT; has input PENK) PMID:18539150; 5 more
- ECE1 (endothelin converting enzyme 1): enables, IDA PMID:18039931; IDA PMID:7805846
- ADAMTS15 (ADAM metallopeptidase with thrombospondin type 1 motif 15): enables, ISS; IEA
- RCE1: enables, IDA PMID:19188362; IEA
- CELA2A (chymotrypsin like elastase 2A): enables, IDA PMID:31358993
- ERAP2 (endoplasmic reticulum aminopeptidase 2): enables, EXP PMID:12436109; EXP PMID:12436110; EXP PMID:17088086
- MMP3 (matrix metallopeptidase 3): enables, IDA (has input SNCA) PMID:15863497; IDA (has input SNCA) PMID:19022250; IDA (has input PARK7) PMID:20969476
- CPNE1 (copine 1): enables, IDA (has input RELA; has input GTF2H4; has input RELB; has input REL) PMID:18212740
- KLK3 (kallikrein related peptidase 3): enables, IDA (has input SEMG1; has input SEMG2) PMID:18714013
- TRABD2A (TraB domain containing 2A): enables, IDA (has input WNT3A; part of negative regulation of Wnt signaling pathway) PMID:22726442; IEA
- BACE1 (beta-secretase 1): enables, IDA PMID:10677483; IEA
- IHH (Indian hedgehog signaling molecule): enables, ISS
- MMP14 (matrix metallopeptidase 14): enables, IDA PMID:20666777
- SENP1 (SUMO specific peptidase 1): enables, TAS PMID:10652325
- PCSK6 (proprotein convertase subtilisin/kexin type 6): enables, IDA PMID:9242664; TAS
- PSEN1 (presenilin 1): enables, IMP (has input APP) PMID:12297508; IGI with APP (has input APP) PMID:12763021; IDA PMID:8755489; IEA
- PSMA6 (proteasome 20S subunit alpha 6): enables, NAS PMID:7681138
- NLN (neurolysin): enables, IDA PMID:29183787
- CLPP (caseinolytic mitochondrial matrix peptidase proteolytic subunit): enables, IDA PMID:22354088
- TPP1 (tripeptidyl peptidase 1): enables, IMP PMID:10679303; IDA PMID:10965052; IBA
- MMP13 (matrix metallopeptidase 13): enables, IDA PMID:18164633
- ACE (angiotensin I converting enzyme): enables, IDA (has input AGT) PMID:15283675; IDA (has input APP) PMID:18495113
- F9 (coagulation factor IX): enables, IDA PMID:20121197; IDA PMID:2592373
- MMP9 (matrix metallopeptidase 9): enables, EXP PMID:12062105; IDA (has input SNCA) PMID:19022250; EXP PMID:9256427
- KDM8 (lysine demethylase 8 (putative)): enables, IDA (has input UniProtKB:P84243; has input UniProtKB:P68431; has input UniProtKB:P62805; has input UniProtKB:P0C0S8) PMID:28847961
- JMJD7 (jumonji domain containing 7): enables, IDA (has input UniProtKB:P68431; has input UniProtKB:P84243; has input UniProtKB:P62805; has input UniProtKB:P0C0S8) PMID:28847961; IBA
- CAPN7 (calpain 7): enables, IDA PMID:20849418
- PCSK9 (proprotein convertase subtilisin/kexin type 9): enables, IDA (has input LDLR; part of low-density lipoprotein particle receptor catabolic process) PMID:16912035
- SHH (sonic hedgehog signaling molecule): enables, TAS; ISS (part of protein autoprocessing; part of protein maturation; has input SHH; directly positively regulates cholesterol-protein transferase activity); ISS; IEA
- ADGRG6 (adhesion G protein-coupled receptor G6): enables, TAS
- CASP1 (caspase 1): enables, IDA (has input ATXN3) PMID:24548080
- MMEL1 (membrane metalloendopeptidase like 1): enables, IDA (has input TAC1; has input AGT) PMID:18539150
- HTRA3 (HtrA serine peptidase 3): enables, IDA (has input ACTB) PMID:18387192
- DHH (desert hedgehog signaling molecule): enables, ISS
- MALT1 (MALT1 paracaspase): enables, IDA PMID:31133753; IBA
- IDE (insulin degrading enzyme): enables, IDA PMID:20364150
- PLG (plasminogen): enables, IDA (has input THBS1) PMID:7679575; IDA PMID:9603964; IBA
- PSMB10 (proteasome 20S subunit beta 10): enables, TAS; IBA
- PCSK5 (proprotein convertase subtilisin/kexin type 5): enables, EXP PMID:16109723; IDA (has input PCSK9; part of negative regulation of low-density lipoprotein particle receptor catabolic process) PMID:16912035; EXP PMID:20581395
- PIDD1 (p53-induced death domain protein 1): enables, IDA PMID:17159900
- PSMB6 (proteasome 20S subunit beta 6): enables, NAS PMID:8066462; IBA
- ADAMTS3 (ADAM metallopeptidase with thrombospondin type 1 motif 3): enables, IDA (has input UniProtKB:P97953) PMID:24552833
- ADAM17 (ADAM metallopeptidase domain 17): enables, IMP PMID:24990881; IMP (has input TNF) PMID:25049354; IEA
- ERAP1 (endoplasmic reticulum aminopeptidase 1): enables, EXP PMID:12436109; EXP PMID:12436110; EXP PMID:17088086
- MMP1 (matrix metallopeptidase 1): enables, IDA (has input SNCA) PMID:19022250
- CTSH (cathepsin H): enables, IDA PMID:14766755; IDA (has input NTS; has input KNG1; has input PDYN) PMID:15127951; IEA
- TPP2 (tripeptidyl peptidase 2): enables, TAS PMID:9974389
- MMP2 (matrix metallopeptidase 2): enables, IDA PMID:23845380
- PSMB5 (proteasome 20S subunit beta 5): enables, TAS; IBA

Genes annotated directly: enables, IBA (6):
- IMMP1L (inner mitochondrial membrane peptidase subunit 1)
- PIK3IP1 (phosphoinositide-3-kinase interacting protein 1)
- PSMB11 (proteasome subunit beta 11)
- PSMB7 (proteasome 20S subunit beta 7)
- PSMB8 (proteasome 20S subunit beta 8)
- PSMB9 (proteasome 20S subunit beta 9)

Genes annotated directly: enables, IEA (21):
ADAMTS9, CTSB, PAPPA, MBTPS1, PCSK2, CASP3, CTSD, KLK13, TMEM59, ADAMTS20, PCSK1, ADAMTS13, TRABD2B, ADAM7, CASP6, CPS1, CASP8, F2, REN, GZMM, F7

Shown not to apply (3):
- MST1L (macrophage stimulating 1 like (pseudogene)): enables, IBA
- MST1 (macrophage stimulating 1): enables, IBA
- HGF (hepatocyte growth factor): enables, IBA

Complexes and other annotated entities (1):
- Mitochondrial inner membrane peptidase complex: enables, NAS PMID:32443488

GO term: endopeptidase activity
Catalysis of the hydrolysis of internal, alpha-peptide bonds in a polypeptide chain.
Identifier: GO:0004175
Parent terms: is a peptidase activity
Child terms with annotated genes: aspartic-type endopeptidase activity (38); cysteine-type endopeptidase activity (87); metalloendopeptidase activity (109); serine-type endopeptidase activity (179); threonine-type endopeptidase activity (9); signal peptidase activity (6); oligopeptidase activity (2)
